# MP_ABNORMAL_COCHLEAR_ENDOLYMPH_IONIC_HOMEOSTASIS

Organism: Mus musculus
Source: MSigDB 2026.2.Mm, Mammalian Phenotype Ontology

anomaly in the state of equilibrium in the cochlear endolymph with respect to charged molecules; cochlear endolymph is not only an unusual extracellular fluid for its high potassium ion and low sodium ion concentration but also for its low calcium ion concentration, high HCO3- concentration and low protein content

Members (5):
Atp6v1b1, Cachd1, Gjb6, Kcnj10, Slc26a4

Exact source: MP:0006403
